heparin binding
Homo sapiens, miEAA, miRPathDB GO Molecular function mature

microRNAs (7):
- hsa-miR-140-5p
- hsa-miR-198
- hsa-miR-199a-3p
- hsa-miR-299-3p
- hsa-miR-29a-3p
- hsa-miR-29b-3p
- hsa-miR-598-5p
